Organism: Homo sapiens
Source: Harmonizome dataset DISEASES Experimental Gene-Disease Association Evidence Scores
Set type: disease
Association: gene-disease associations by integrating evidence from experimental studies
Measurement: genetic association by data aggregation from genome-wide association and other genetic association studies

Genes (28):
- CDK10 (cyclin dependent kinase 10)
- DBNDD1 (dysbindin domain containing 1)
- SPATA33 (spermatogenesis associated 33)
- PIGU (phosphatidylinositol glycan anchor biosynthesis class U)
- MTAP (methylthioadenosine phosphorylase)
- TYR (tyrosinase)
- FTO (FTO alpha-ketoglutarate dependent dioxygenase)
- ARNT (aryl hydrocarbon receptor nuclear translocator)
- FLACC1 (flagellum associated containing coiled-coil domains 1)
- CENPBD1P (CENPB DNA-binding domain containing 1, pseudogene)
- MX2 (MX dynamin like GTPase 2)
- ATM (ATM serine/threonine kinase)
- NCOA6 (nuclear receptor coactivator 6)
- CLPTM1L (CLPTM1 like)
- PARP1 (poly(ADP-ribose) polymerase 1)
- SGK1 (serum/glucocorticoid regulated kinase 1)
- SLC45A2 (solute carrier family 45 member 2)
- MYH7B (myosin heavy chain 7B)
- ANKRD11 (ankyrin repeat domain 11)
- ZNF276 (zinc finger protein 276)
- FANCA (FA complementation group A)
- DPEP1 (dipeptidase 1)
- BPIFB1 (BPI fold containing family B member 1)
- ANXA9 (annexin A9)
- PLA2G6 (phospholipase A2 group VI)
- CNBD2 (cyclic nucleotide binding domain containing 2)
- BPIFA3 (BPI fold containing family A member 3)
- CPNE7 (copine 7)

Gene set: melanoma
A malignant neoplasm derived from cells that are capable of forming melanin, which may occur in the skin of any part of the body, in the eye, or, rarely, in the mucous membranes of the genitalia, anus, oral cavity, or other sites. It occurs mostly in adults and may originate de novo or from a pigmented nevus or malignant lentigo. Melanomas frequently metastasize widely, and the regional lymph nodes, liver, lungs, and brain are likely to be involved. The incidence of malignant skin melanomas is rising rapidly in all parts of the world. (Stedman, 25th ed; from Rook et al., Textbook of Dermatology, 4th ed, p2445). A malignant, usually aggressive tumor composed of atypical, neoplastic melanocytes. Most often, melanomas arise in the skin (cutaneous melanomas) and include the following histologic subtypes: superficial spreading melanoma, nodular melanoma, acral lentiginous melanoma, and lentigo maligna melanoma. Cutaneous melanomas may arise from acquired or congenital melanocytic or dysplastic nevi. Melanomas may also arise in other anatomic sites including the gastrointestinal system, eye, urinary tract, and reproductive system. Melanomas frequently metastasize to lymph nodes, liver, lungs, and brain. (Experimental Factor Ontology, EFO_0000756)
